Autosomal recessive inheritance (part 4 of 9)
Homo sapiens, Human Phenotype Ontology gene annotations

A mode of inheritance that is observed for traits related to a gene encoded on one of the autosomes (i.e., the human chromosomes 1-22) in which a trait manifests in individuals with two pathogenic alleles, either homozygotes (two copies of the same mutant allele) or compound heterozygotes (whereby each copy of a gene has a distinct mutant allele).

Identifier: HP:0000007
Synonyms: Autosomal recessive; biallelic_autosomal
Parent terms: is a Mendelian inheritance

Genes with this phenotype in their diseases, continued:
- PAN2: developmental delay with variable cardiac and renal congenital anomalies and dysmorphic facies (OMIM:621384)
- NARS2: combined oxidative phosphorylation defect type 24 (OMIM:616239); hearing loss, autosomal recessive 94 (OMIM:618434)
- MPDZ: hydrocephalus, nonsyndromic, autosomal recessive 2 (OMIM:615219)
- DCC: gaze palsy, familial horizontal, with progressive scoliosis, 2 (OMIM:617542)
- DOHH: neurodevelopmental disorder with microcephaly, cerebral atrophy, and visual impairment (OMIM:620066)
- SLC31A1: neurodegeneration and seizures due to copper transport defect (OMIM:620306)
- CASP8: autoimmune lymphoproliferative syndrome type 2B (OMIM:607271)
- BSCL2: congenital generalized lipodystrophy type 2 (OMIM:269700); severe neurodegenerative syndrome with lipodystrophy (OMIM:615924)
- ATP6V1E1: autosomal recessive cutis laxa type 2C (OMIM:617402)
- NDUFA6 (NADH:ubiquinone oxidoreductase subunit A6): mitochondrial complex I deficiency, nuclear type 33 (OMIM:618253)
- AP4S1 (adaptor related protein complex 4 subunit sigma 1): hereditary spastic paraplegia 52 (OMIM:614067)
- JKAMP: neurodevelopmental disorder with seizures and impaired intellectual and language development (OMIM:621533)
- RFC1: cerebellar ataxia with neuropathy and bilateral vestibular areflexia syndrome (OMIM:614575)
- BCKDK: branched-chain keto acid dehydrogenase kinase deficiency (OMIM:614923)
- ADSS1: myopathy, distal, 5 (OMIM:617030)
- EIF2AK4: pulmonary venoocclusive disease 2 (OMIM:234810)
- HINT1: Gamstorp-Wohlfart syndrome (OMIM:137200)
- VPS13B: Cohen syndrome (OMIM:216550)
- SLC4A11: congenital hereditary endothelial dystrophy of cornea (OMIM:217700); corneal dystrophy-perceptive deafness syndrome (OMIM:217400)
- ATOH7: persistent hyperplastic primary vitreous, autosomal recessive (OMIM:221900)
- RP1L1: retinitis pigmentosa 88 (OMIM:618826)
- IER3IP1 (immediate early response 3 interacting protein 1): microcephaly, epilepsy, and diabetes syndrome 1 (OMIM:614231)
- IFNAR1: immunodeficiency 106, susceptibility to viral infections (OMIM:619935)
- KLHL24: cardiomyopathy, familial hypertrophic, 29, with polyglucosan bodies (OMIM:620236)
- SLC51A: cholestasis, progressive familial intrahepatic, 6 (OMIM:619484)
- NDRG1: Charcot-Marie-Tooth disease type 4D (OMIM:601455)
- CDSN: peeling skin syndrome 1 (OMIM:270300)
- TUFM: combined oxidative phosphorylation defect type 4 (OMIM:610678)
- HARS2: Perrault syndrome 2 (OMIM:614926)
- SRD5A3: Kahrizi syndrome (OMIM:612713); SRD5A3-congenital disorder of glycosylation (OMIM:612379)
- CD36 (CD36 molecule (CD36 blood group)): platelet-type bleeding disorder 10 (OMIM:608404)
- ARL6: Bardet-Biedl syndrome 3 (OMIM:600151); retinitis pigmentosa (OMIM:268000); Bardet-Biedl syndrome 1 (OMIM:209900); 1 more
- SALL2: coloboma, ocular, autosomal recessive (OMIM:216820)
- PEX2: peroxisome biogenesis disorder 5A (Zellweger) (OMIM:614866); peroxisome biogenesis disorder 5B (OMIM:614867)
- CYP26B1: lethal occipital encephalocele-skeletal dysplasia syndrome (OMIM:614416)
- AOPEP: dystonia 31 (OMIM:619565)
- ASCC3: intellectual developmental disorder, autosomal recessive 81 (OMIM:620700)
- MLH1: mismatch repair cancer syndrome 1 (OMIM:276300)
- YIF1B: Kaya-Barakat-Masson syndrome (OMIM:619125)
- MICU1 (mitochondrial calcium uptake 1): proximal myopathy with extrapyramidal signs (OMIM:615673)
- AGXT: primary hyperoxaluria type 1 (OMIM:259900)
- AKAP3: spermatogenic failure 82 (OMIM:620353)
- EVC: Ellis-van Creveld syndrome (OMIM:225500)
- PRDX3: spinocerebellar ataxia, autosomal recessive 32 (OMIM:619862)
- THRB: thyroid hormone resistance, generalized, autosomal recessive (OMIM:274300)
- MYO1E: focal segmental glomerulosclerosis 6 (OMIM:614131)
- H6PD: cortisone reductase deficiency 1 (OMIM:604931)
- CPT2: Late-Onset Carnitine Palmitoyltransferase II Deficiency (OMIM:255110); carnitine palmitoyl transferase II deficiency, neonatal form (OMIM:608836); Carnitine Palmitoyltransferase II Deficiency, Infantile (OMIM:600649); 1 more
- SLC5A7 (solute carrier family 5 member 7): congenital myasthenic syndrome 20 (OMIM:617143)
- ATAD3A: pontocerebellar hypoplasia, hypotonia, and respiratory insufficiency syndrome, neonatal lethal (OMIM:618810); Harel-Yoon syndrome (OMIM:617183)
- SELENOI: spastic paraplegia 81, autosomal recessive (OMIM:618768)
- HAX1: Kostmann syndrome (OMIM:610738)
- ATP5F1A: mitochondrial complex V (ATP synthase) deficiency, nuclear type 4B (OMIM:615228); combined oxidative phosphorylation deficiency 22 (OMIM:616045)
- IQCN: spermatogenic failure 78 (OMIM:620170)
- TASP1: Suleiman-El-Hattab syndrome (OMIM:618950)
- CFH: hemolytic uremic syndrome, atypical, susceptibility to, 1 (OMIM:235400); complement factor H deficiency (OMIM:609814)
- CTSD: neuronal ceroid lipofuscinosis 10 (OMIM:610127)
- BLM: Bloom syndrome (OMIM:210900)
- TOP3A: microcephaly, growth restriction, and increased sister chromatid exchange 2 (OMIM:618097); progressive external ophthalmoplegia with mitochondrial DNA deletions, autosomal recessive 5 (OMIM:618098)
- RIPK4: Bartsocas-Papas syndrome 1 (OMIM:263650); Curly Hair-Ankyloblepharon-Nail Dysplasia Syndrome (OMIM:214350)
- TSEN15: pontocerebellar hypoplasia, type 2F (OMIM:617026)
- UQCC3: mitochondrial complex III deficiency nuclear type 9 (OMIM:616111)
- TRAPPC11: autosomal recessive limb-girdle muscular dystrophy type R18 (OMIM:615356)
- STK36: ciliary dyskinesia, primary, 46 (OMIM:619436)
- RSPRY1: progressive spondyloepimetaphyseal dysplasia-short stature-short fourth metatarsals-intellectual disability syndrome (OMIM:616723)
- ARNT2: Webb-Dattani syndrome (OMIM:615926)
- MSH4: premature ovarian failure 20 (OMIM:619938); spermatogenic failure 2 (OMIM:108420)
- DPM3 (dolichyl-phosphate mannosyltransferase subunit 3, regulatory): DPM3-congenital disorder of glycosylation (OMIM:612937, 1/1); muscular dystrophy-dystroglycanopathy type B15 (OMIM:618992)
- ABCA5: gingival fibromatosis-hypertrichosis syndrome (OMIM:135400)
- CPOX: harderoporphyria (OMIM:618892)
- DSG2: dilated cardiomyopathy 1BB (OMIM:612877)
- ACAD9: acyl-CoA dehydrogenase 9 deficiency (OMIM:611126)
- HECTD4: neurodevelopmental disorder with seizures, spasticity, and complete or partial agenesis of the corpus callosum (OMIM:620250)
- GYS2: glycogen storage disorder due to hepatic glycogen synthase deficiency (OMIM:240600)
- ABCC6: autosomal recessive inherited pseudoxanthoma elasticum (OMIM:264800); arterial calcification, generalized, of infancy, 1 (OMIM:208000); arterial calcification, generalized, of infancy, 2 (OMIM:614473)
- PSAT1: PSAT deficiency (OMIM:610992); Neu-Laxova syndrome 2 (OMIM:616038)
- NCAPD3: microcephaly 22, primary, autosomal recessive (OMIM:617984)
- PABPC1L: oocyte/zygote/embryo maturation arrest 22 (OMIM:621093)
- ACAN: spondyloepimetaphyseal dysplasia, aggrecan type (OMIM:612813)
- SCNN1B: pseudohypoaldosteronism, type IB2, autosomal recessive (OMIM:620125)
- HFE: hemochromatosis type 1 (OMIM:235200)
- BSND: Bartter disease type 4A (OMIM:602522)
- LMBRD1: methylmalonic aciduria and homocystinuria type cblF (OMIM:277380)
- FH: fumaric aciduria (OMIM:606812)
- TCN2: transcobalamin II deficiency (OMIM:275350)
- PUS3: severe growth deficiency-strabismus-extensive dermal melanocytosis-intellectual disability syndrome (OMIM:617051)
- PGM2L1: neurodevelopmental disorder with hypotonia, dysmorphic facies, and skin abnormalities (OMIM:620191)
- SLC12A1: Bartter disease type 1 (OMIM:601678)
- BUB1: microcephaly 30, primary, autosomal recessive (OMIM:620183)
- NEK8: nephronophthisis 9 (OMIM:613824); renal-hepatic-pancreatic dysplasia 2 (OMIM:615415)
- HSCB: anemia, sideroblastic, 5 (OMIM:619523)
- GRIK2: intellectual developmental disorder, autosomal recessive 6 (OMIM:611092)
- PDZD8: intellectual developmental disorder with autism and dysmorphic facies (OMIM:620021)
- SERPINF2: alpha-2-plasmin inhibitor deficiency (OMIM:262850)
- TMEM260: structural heart defects and renal anomalies syndrome (OMIM:617478)
- MKS1: Bardet-Biedl syndrome 13 (OMIM:615990); Joubert syndrome 28 (OMIM:617121); Meckel syndrome, type 1 (OMIM:249000)
- ASPM (assembly factor for spindle microtubules): microcephaly 5, primary, autosomal recessive (OMIM:608716)
- ARHGEF2: neurodevelopmental disorder with midbrain and hindbrain malformations (OMIM:617523)
- TFG: hereditary spastic paraplegia 57 (OMIM:615658)
- DZIP1L: polycystic kidney disease 5 (OMIM:617610)
- RDH5: fundus albipunctatus (OMIM:136880)
- BBS5 (Bardet-Biedl syndrome 5): Bardet-Biedl syndrome 5 (OMIM:615983)
- BLVRA: hyperbiliverdinemia (OMIM:614156)
- FANCD2: Fanconi anemia complementation group D2 (OMIM:227646)
- TMC1: autosomal recessive nonsyndromic hearing loss 7 (OMIM:600974)
- SLC4A4: autosomal recessive proximal renal tubular acidosis (OMIM:604278)
- CAST: peeling skin-leukonuchia-acral punctate keratoses-cheilitis-knuckle pads syndrome (OMIM:616295)
- FGD4: Charcot-Marie-Tooth disease type 4H (OMIM:609311)
- ST3GAL5: GM3 synthase deficiency (OMIM:609056)
- RAD51C: Fanconi anemia complementation group O (OMIM:613390)
- IL27RA (interleukin 27 receptor subunit alpha): Immunodeficiency 134 (Epstein-Barr virus-specific) (OMIM:621405)
- ARL6IP1: hereditary spastic paraplegia 61 (OMIM:615685)
- GRWD1: congenital diarrhea 14 (OMIM:621160)
- DUOXA2: thyroid dyshormonogenesis 5 (OMIM:274900)
- MYF5: ophthalmoplegia, external, with rib and vertebral anomalies (OMIM:618155)
- SCNM1: orofaciodigital syndrome 19 (OMIM:620107)
- ACTL9: spermatogenic failure 53 (OMIM:619258)
- EIF4A2: neurodevelopmental disorder with hypotonia and speech delay, with or without seizures (OMIM:620455)
- LGI1 (leucine rich glioma inactivated 1): developmental and epileptic encephalopathy 121 (OMIM:621475)
- B3GALNT2: muscular dystrophy-dystroglycanopathy (congenital with brain and eye anomalies), type a, 11 (OMIM:615181)
- MYL11: arthrogryposis, distal, type 1C (OMIM:619110)
- SLC13A3: leukoencephalopathy, acute reversible, with increased urinary alpha-ketoglutarate (OMIM:618384)
- UBE3B: oculocerebrofacial syndrome, Kaufman type (OMIM:244450)
- EXOC7: neurodevelopmental disorder with seizures and brain atrophy (OMIM:619072)
- PIP5K1C (phosphatidylinositol-4-phosphate 5-kinase type 1 gamma): lethal congenital contracture syndrome 3 (OMIM:611369)
- CCNO: primary ciliary dyskinesia 29 (OMIM:615872)
- EFEMP2: cutis laxa, autosomal recessive, type 1B (OMIM:614437)
- DSTYK: hereditary spastic paraplegia 23 (OMIM:270750)
- SLC34A2: pulmonary alveolar microlithiasis (OMIM:265100)
- KRT14: epidermolysis bullosa simplex 1D, generalized, intermediate or severe, autosomal recessive (OMIM:601001)
- BAG5: cardiomyopathy, dilated, 2F (OMIM:619747)
- EXOSC3: pontocerebellar hypoplasia type 1B (OMIM:614678)
- PI4K2A: neurodevelopmental disorder with hyperkinetic movements, seizures, and structural brain abnormalities (OMIM:620732)
- TMEM218: Joubert syndrome 39 (OMIM:619562)
- COX15 (cytochrome c oxidase assembly factor COX15): cardioencephalomyopathy, fatal infantile, due to cytochrome c oxidase deficiency 2 (OMIM:615119); mitochondrial complex IV deficiency, nuclear type 1 (OMIM:220110)
- IGFBP7: familial retinal arterial macroaneurysm (OMIM:614224)
- OPLAH: 5-oxoprolinase deficiency (OMIM:260005)
- MRPL3: combined oxidative phosphorylation defect type 9 (OMIM:614582)
- GLIS2: nephronophthisis 7 (OMIM:611498)
- SGSM3: autosomal recessive intellectual developmental disorder 84 (OMIM:620401)
- ATP8B1 (ATPase phospholipid transporting 8B1): benign recurrent intrahepatic cholestasis 1 (OMIM:243300); progressive familial intrahepatic cholestasis type 1 (OMIM:211600); progressive familial intrahepatic cholestasis type 3 (OMIM:602347)
- IGF1: growth delay due to insulin-like growth factor type 1 deficiency (OMIM:608747)
- TCAP: autosomal recessive limb-girdle muscular dystrophy type 2G (OMIM:601954)
- F10: congenital factor X deficiency (OMIM:227600)
- GUK1: mitochondrial DNA depletion syndrome-21 (OMIM:621071)
- LYRM7: mitochondrial complex III deficiency nuclear type 8 (OMIM:615838)
- NUP155 (nucleoporin 155): atrial fibrillation, familial, 15 (OMIM:615770)
- NDUFA10: mitochondrial complex I deficiency, nuclear type 22 (OMIM:618243)
- DSC3: hereditary hypotrichosis with recurrent skin vesicles (OMIM:613102)
- SHQ1: dystonia 35, childhood-onset (OMIM:619921); neurodevelopmental disorder with dystonia and seizures (OMIM:619922)
- VPS11: dystonia 32 (OMIM:619637); leukodystrophy, hypomyelinating, 12 (OMIM:616683)
- SLC67A1: Embryonal Rhabdomyosarcoma 1 (OMIM:268210)
- SARDH: sarcosinemia (OMIM:268900)
- NR2E3 (nuclear receptor subfamily 2 group E member 3): retinitis pigmentosa 37 (OMIM:611131); enhanced S-cone syndrome (OMIM:268100)
- CRBN: intellectual developmental disorder, autosomal recessive 2 (OMIM:607417)
- GCGR: GCGR-related hyperglucagonemia (OMIM:619290)
- IFT74: Joubert syndrome 40 (OMIM:619582); spermatogenic failure 58 (OMIM:619585); Bardet-Biedl syndrome 22 (OMIM:617119)
- TAF6: Alazami-Yuan syndrome (OMIM:617126)
- FANCL: Fanconi anemia complementation group L (OMIM:614083)
- VPS33B: arthrogryposis, renal dysfunction, and cholestasis 1 (OMIM:208085); keratoderma-ichthyosis-deafness syndrome, autosomal recessive (OMIM:620009); Progressive Familial Intrahepatic Cholestasis 12 (OMIM:620010)
- OSBPL2: dyschromatosis, ichthyosis, deafness, and atopic disease (OMIM:621400)
- ANAPC7: Ferguson-Bonni neurodevelopmental syndrome (OMIM:619699)
- ASS1: citrullinemia type I (OMIM:215700)
- GRID2 (glutamate ionotropic receptor delta type subunit 2): autosomal recessive spinocerebellar ataxia 18 (OMIM:616204)
- NKX3-2: spondylo-megaepiphyseal-metaphyseal dysplasia (OMIM:613330)
- SPEF2: spermatogenic failure 43 (OMIM:618751)
- VAMP1 (vesicle associated membrane protein 1): myasthenic syndrome, congenital, 25, presynaptic (OMIM:618323)
- DMXL2: polyendocrine-polyneuropathy syndrome (OMIM:616113); developmental and epileptic encephalopathy, 81 (OMIM:618663)
- NEXN: autosomal recessive dilated cardiomyopathy 2M (OMIM:621261)
- LRRK1: osteosclerotic metaphyseal dysplasia (OMIM:615198)
- FANCF: Fanconi anemia complementation group F (OMIM:603467)
- AMFR: spastic paraplegia 89, autosomal recessive (OMIM:620379)
- TENM3: microphthalmia, isolated, with coloboma 9 (OMIM:615145)
- ALG11: ALG11-congenital disorder of glycosylation (OMIM:613661)
- DNAJC12: hyperphenylalaninemia due to DNAJC12 deficiency (OMIM:617384)
- PCSK1: obesity due to prohormone convertase I deficiency (OMIM:600955)
- VARS1: neurodevelopmental disorder with microcephaly, seizures, and cortical atrophy (OMIM:617802)
- ANTXR1: GAPO syndrome (OMIM:230740)
- LRSAM1: Charcot-Marie-Tooth disease axonal type 2P (OMIM:614436, 20/20)
- CILK1: endocrine-cerebro-osteodysplasia syndrome (OMIM:612651); Cranioectodermal dysplasia 6 (OMIM:621337)
- ZMPSTE24: mandibuloacral dysplasia with type B lipodystrophy (OMIM:608612); restrictive dermopathy 1 (OMIM:275210)
- KATNIP: Joubert syndrome 26 (OMIM:616784)
- FLI1: bleeding disorder, platelet-type, 21 (OMIM:617443)
- SLC25A1: D,L-2-hydroxyglutaric aciduria (OMIM:615182); myasthenic syndrome, congenital, 23, presynaptic (OMIM:618197)
- SCYL2: arthrogryposis multiplex congenita 4, neurogenic, with agenesis of the corpus callosum (OMIM:618766)
- IL10RB: inflammatory bowel disease 25 (OMIM:612567)
- TALDO1 (transaldolase 1): transaldolase deficiency (OMIM:606003)
- CD59: primary CD59 deficiency (OMIM:612300)
- TIMMDC1: mitochondrial complex I deficiency, nuclear type 31 (OMIM:618251)
- HS6ST1: hypogonadotropic hypogonadism 7 with or without anosmia (OMIM:146110)
- REN: renal tubular dysgenesis of genetic origin (OMIM:267430)
- XRCC4: short stature, microcephaly, and endocrine dysfunction (OMIM:616541)
- CARS1: microcephaly, developmental delay, and brittle hair syndrome (OMIM:618891)
- NUDT2: intellectual developmental disorder with or without peripheral neuropathy (OMIM:619844)
- INS: diabetes mellitus, permanent neonatal 4 (OMIM:618858)
- CYB561: orthostatic hypotension 2 (OMIM:618182)
- FOXRED1: mitochondrial complex I deficiency, nuclear type 19 (OMIM:618241)
- DPM2 (dolichyl-phosphate mannosyltransferase subunit 2, regulatory): congenital muscular dystrophy with intellectual disability and severe epilepsy (OMIM:615042)
- MSH5 (mutS homolog 5): premature ovarian failure 13 (OMIM:617442); spermatogenic failure 74 (OMIM:619937)
- LTBP3: brachyolmia-amelogenesis imperfecta syndrome (OMIM:601216)
- SARS2: hyperuricemia-pulmonary hypertension-renal failure-alkalosis syndrome (OMIM:613845)
- LIG4: DNA ligase IV deficiency (OMIM:606593)
- KIAA0825: polydactyly, postaxial, type a10 (OMIM:618498)
- HMGCS1: congenital myopathy 28 (OMIM:621433)
- TEK (TEK receptor tyrosine kinase): Glaucoma 3, Primary Infantile, B (OMIM:600975)
- HESX1: septooptic dysplasia (OMIM:182230)
- ABCB4: gallbladder disease 1 (OMIM:600803); progressive familial intrahepatic cholestasis type 3 (OMIM:602347); cholestasis, intrahepatic, of pregnancy, 3 (OMIM:614972, occasional)
- TTC19: mitochondrial complex III deficiency nuclear type 2 (OMIM:615157)
- ECEL1 (endothelin converting enzyme like 1): distal arthrogryposis type 5D (OMIM:615065)
- NDUFC2: mitochondrial complex I deficiency, nuclear type 36 (OMIM:619170)
- WNK1: neuropathy, hereditary sensory and autonomic, type 2A (OMIM:201300)
- HYCC1: leukodystrophy, hypomyelinating, 5 (OMIM:610532)
- CIITA: MHC class II deficiency (OMIM:209920)
- SLC9A3: congenital secretory sodium diarrhea 8 (OMIM:616868)
- IFNG: immunodeficiency 69 (OMIM:618963)
- COQ8A: autosomal recessive ataxia due to ubiquinone deficiency (OMIM:612016)
- CPSF3: neurodevelopmental disorder with microcephaly, hypotonia, nystagmus, and seizures (OMIM:619876)
- APC2 (APC regulator of Wnt signaling pathway 2): cortical dysplasia, complex, with other brain malformations 10 (OMIM:618677); intellectual developmental disorder, autosomal recessive 74 (OMIM:617169)
- TBK1 (TANK binding kinase 1): autoinflammation with arthritis and vasculitis (OMIM:620880)
- NIT1: brain small vessel disease 4 (OMIM:621313)
- NPC2: Niemann-Pick disease, type C2 (OMIM:607625)
- COL18A1: Knobloch syndrome 1 (OMIM:267750)
- CACHD1: Davis-Wells syndrome (OMIM:621566)
- HSF2BP: premature ovarian failure 19 (OMIM:619245)
- PCCB: propionic acidemia (OMIM:606054)
- IL6R: hyper-IgE recurrent infection syndrome 5, autosomal recessive (OMIM:618944)
- TAP1: MHC class I deficiency 1 (OMIM:604571)
- ALG3: ALG3-congenital disorder of glycosylation (OMIM:601110)
- TTLL5: cone-rod dystrophy 19 (OMIM:615860)
- PHOX2A: fibrosis of extraocular muscles, congenital, 2 (OMIM:602078)
- EIF2B5: leukoencephalopathy with vanishing white matter 5 (OMIM:620315)
- SLC5A2: familial renal glucosuria (OMIM:233100)
- CNNM4: Jalili syndrome (OMIM:217080)
- SDCCAG8: Bardet-Biedl syndrome 16 (OMIM:615993); Senior-Loken syndrome 7 (OMIM:613615)
- HACE1: spastic paraplegia-severe developmental delay-epilepsy syndrome (OMIM:616756)
- TGM1: autosomal recessive congenital ichthyosis 1 (OMIM:242300)
- RIPK1: immunodeficiency 57 (OMIM:618108)
- ACY1: aminoacylase 1 deficiency (OMIM:609924)
- SAR1B: chylomicron retention disease (OMIM:246700)
- C5: complement component 5 deficiency (OMIM:609536)
- NDUFAF4: mitochondrial complex I deficiency, nuclear type 15 (OMIM:618237)
- SLC2A1: encephalopathy due to GLUT1 deficiency (OMIM:606777, occasional)
- BDP1: hearing loss, autosomal recessive 112 (OMIM:618257)
- COX14: mitochondrial complex IV deficiency, nuclear type 10 (OMIM:619053)
- RAB27A: Griscelli syndrome type 2 (OMIM:607624)
- GPT2 (glutamic--pyruvic transaminase 2): glutamate pyruvate transaminase 2 deficiency (OMIM:616281)
- CRYBB3 (crystallin beta B3): cataract 22 multiple types (OMIM:609741)
- ADAMTS17: Weill-Marchesani 4 syndrome, recessive (OMIM:613195)
- EIF2B2: leukoencephalopathy with vanishing white matter 2 (OMIM:620312)
- CFAP45: visceral heterotaxy 11 (OMIM:619608)
- POLR1A: leukodystrophy, hypomyelinating, 27 (OMIM:620675)
- PDP1: pyruvate dehydrogenase phosphatase deficiency (OMIM:608782)
- RETREG1: neuropathy, hereditary sensory and autonomic, type 2A (OMIM:201300); neuropathy, hereditary sensory and autonomic, type 2B (OMIM:613115)
- NIPAL4: autosomal recessive congenital ichthyosis 6 (OMIM:612281)
- USP53: cholestasis, progressive familial intrahepatic, 7, with or without hearing loss (OMIM:619658)
- CPT1A: carnitine palmitoyl transferase 1A deficiency (OMIM:255120)
- CCDC62: spermatogenic failure 67 (OMIM:619803)
- CDK5RAP2: microcephaly 3, primary, autosomal recessive (OMIM:604804)
- RCC1: infection-induced acute-onset axonal neuropathy (OMIM:621333)
- TACO1: mitochondrial complex IV deficiency, nuclear type 8 (OMIM:619052); mitochondrial complex IV deficiency, nuclear type 1 (OMIM:220110)
- TAT: tyrosinemia type II (OMIM:276600)
- ENAM: amelogenesis imperfecta type 1C (OMIM:204650)
- DAGLA: benign paroxysmal tonic upgaze of childhood with ataxia (OMIM:168885)
- ROR1: hearing loss, autosomal recessive 108 (OMIM:617654)
- MED23: intellectual developmental disorder, autosomal recessive 18, with or without epilepsy (OMIM:614249, 20/20)
- FXR1: myopathy, congenital, with respiratory insufficiency and bone fractures (OMIM:618822); myopathy, congenital proximal, with minicore lesions (OMIM:618823)
- AUH: 3-methylglutaconic aciduria type 1 (OMIM:250950)
- SEMA3E: hypogonadotropic hypogonadism 7 with or without anosmia (OMIM:146110)
- DNAJB13: primary ciliary dyskinesia 34 (OMIM:617091)
- PHYH: adult Refsum disease (OMIM:266500)
- RTEL1: dyskeratosis congenita, autosomal recessive 5 (OMIM:615190)
- WLS (Wnt ligand secretion mediator): Zaki syndrome (OMIM:619648)
- AGA: aspartylglucosaminuria (OMIM:208400)
- SGCB: autosomal recessive limb-girdle muscular dystrophy type 2E (OMIM:604286)
- FARS2: hereditary spastic paraplegia 77 (OMIM:617046); combined oxidative phosphorylation defect type 14 (OMIM:614946)
- CDC20: oocyte maturation defect 14 (OMIM:620276)
- FARSA: Rajab interstitial lung disease with brain calcifications 2 (OMIM:619013)
- PTPRQ: autosomal recessive nonsyndromic hearing loss 84A (OMIM:613391)
- FLT3LG (fms related receptor tyrosine kinase 3 ligand): immunodeficiency 125 (OMIM:620926)
- SASS6: microcephaly 14, primary, autosomal recessive (OMIM:616402)
- PIK3C2A: oculocerebrodental syndrome (OMIM:618440)
- SPAG17: spermatogenic failure 55 (OMIM:619380)
- GRIP1: Fraser syndrome 3 (OMIM:617667)
- FRRS1L: developmental and epileptic encephalopathy, 37 (OMIM:616981)
- ST3GAL3: developmental and epileptic encephalopathy, 15 (OMIM:615006); intellectual developmental disorder, autosomal recessive 12 (OMIM:611090)
- CTH: cystathioninuria (OMIM:219500)
- ACER3: alkaline ceramidase 3 deficiency (OMIM:617762)
- CFL2 (cofilin 2): nemaline myopathy 7 (OMIM:610687)
- IQCB1: Senior-Loken syndrome 5 (OMIM:609254)
- VAX1: microphthalmia, syndromic 11 (OMIM:614402)
- CD46: atypical hemolytic-uremic syndrome with MCP/CD46 anomaly (OMIM:612922)
- ITGA6: junctional epidermolysis bullosa with pyloric atresia (OMIM:226730); epidermolysis bullosa, junctional 6, with pyloric atresia (OMIM:619817)
- RBP4: progressive retinal dystrophy due to retinol transport defect (OMIM:615147)
- CFAP298: primary ciliary dyskinesia 26 (OMIM:615500)
- COL25A1: fibrosis of extraocular muscles, congenital, 5 (OMIM:616219)
- TBC1D32 (TBC1 domain family member 32): Alsahan-Harris syndrome (OMIM:621307); retinitis pigmentosa 100 (OMIM:621280); orofaciodigital syndrome IX (OMIM:258865)
- EXOC2: neurodevelopmental disorder with dysmorphic facies and cerebellar hypoplasia (OMIM:619306)
- YIPF5: microcephaly, epilepsy, and diabetes syndrome 2 (OMIM:619278)
- STT3B: STT3B-congenital disorder of glycosylation (OMIM:615597)
- DEF6: immunodeficiency 87 and autoimmunity (OMIM:619573)
- CYP27A1: cerebrotendinous xanthomatosis (OMIM:213700)
- STT3A: STT3A-congenital disorder of glycosylation (OMIM:615596)
- BTG4: oocyte maturation defect 8 (OMIM:619009)
- WDR4: microcephaly, growth deficiency, seizures, and brain malformations (OMIM:618346); Galloway-Mowat syndrome 6 (OMIM:618347)
- BFSP1: cataract 33 (OMIM:611391)
- TSHB: isolated thyroid-stimulating hormone deficiency (OMIM:275100)
- SLF2: Atelis syndrome 1 (OMIM:620184)
- GORAB: geroderma osteodysplasticum (OMIM:231070)
- TNFRSF10B: head and neck squamous cell carcinoma (OMIM:275355)
- RUSC2: intellectual developmental disorder, autosomal recessive 61 (OMIM:617773)
- NAPB: developmental and epileptic encephalopathy 107 (OMIM:620033)
- PITX3: cataract 11 multiple types (OMIM:610623)
- ERCC6: Cockayne syndrome type 2 (OMIM:133540); De Sanctis-Cacchione syndrome (OMIM:278800); UV-sensitive syndrome 1 (OMIM:600630); 1 more
- EXOSC1: pontocerebellar hypoplasia, type 1F (OMIM:619304)
- ERCC8: Cockayne syndrome type 1 (OMIM:216400); UV-sensitive syndrome 2 (OMIM:614621)
- ILDR1 (immunoglobulin like domain containing receptor 1): autosomal recessive nonsyndromic hearing loss 42 (OMIM:609646)
- QRICH2: spermatogenic failure 35 (OMIM:618341)
- TLR3: immunodeficiency 83, susceptibility to viral infections (OMIM:613002)
- PTRHD1: neurodevelopmental disorder with early-onset parkinsonism and behavioral abnormalities (OMIM:620747)
- GSR: hemolytic anemia due to glutathione reductase deficiency (OMIM:618660)
- CASP2: intellectual developmental disorder, autosomal recessive 80, with variant lissencephaly (OMIM:620653)
- ATP6V0A2: wrinkly skin syndrome (OMIM:278250); autosomal recessive cutis laxa type 2A (OMIM:219200)
- GALNS: mucopolysaccharidosis type 4A (OMIM:253000)
- SGCD (sarcoglycan delta): autosomal recessive limb-girdle muscular dystrophy type 2F (OMIM:601287)
- XYLT2: spondylo-ocular syndrome (OMIM:605822); autosomal recessive inherited pseudoxanthoma elasticum (OMIM:264800)
- MGP: Keutel syndrome (OMIM:245150)
- NDUFS3: mitochondrial complex I deficiency, nuclear type 8 (OMIM:618230)
- RFX6: hypoplastic pancreas-intestinal atresia-hypoplastic gallbalder syndrome (OMIM:615710)
- POMP: keratosis linearis-ichthyosis congenita-sclerosing keratoderma syndrome (OMIM:601952)
- GPI: hemolytic anemia due to glucophosphate isomerase deficiency (OMIM:613470)
- LRMDA: oculocutaneous albinism type 7 (OMIM:615179)
- ALDH1A3: isolated microphthalmia 8 (OMIM:615113)
- LMOD3: nemaline myopathy 10 (OMIM:616165)
- CCDC134: osteogenesis imperfecta, type XXII (OMIM:619795)
- MBOAT7: intellectual developmental disorder, autosomal recessive 57 (OMIM:617188)
- KNL1: microcephaly 4, primary, autosomal recessive (OMIM:604321)
- PEX5: peroxisome biogenesis disorder 2A (Zellweger) (OMIM:214110); rhizomelic chondrodysplasia punctata type 5 (OMIM:616716); peroxisome biogenesis disorder 2B (OMIM:202370)
- ACAD8: isobutyryl-CoA dehydrogenase deficiency (OMIM:611283)
- PDE6A: retinitis pigmentosa 43 (OMIM:613810)
- ECHS1: mitochondrial short-chain Enoyl-Coa hydratase 1 deficiency (OMIM:616277)
- PPIB: osteogenesis imperfecta type 9 (OMIM:259440)
- C3: complement component 3 deficiency (OMIM:613779)
- TTI1: neurodevelopmental disorder with microcephaly and movement abnormalities (OMIM:620445)
- COX4I2: Exocrine Pancreatic Insufficiency, Dyserythropoietic Anemia, and Calvarial Hyperostosis (OMIM:612714)
- BBIP1: Bardet-Biedl syndrome 18 (OMIM:615995)
- HADHA: mitochondrial trifunctional protein deficiency 1 (OMIM:609015); long chain 3-hydroxyacyl-CoA dehydrogenase deficiency (OMIM:609016)
- PLCE1: nephrotic syndrome, type 3 (OMIM:610725)
- KIF1A: hereditary spastic paraplegia 30B (OMIM:620607); spastic paraplegia 30A, autosomal dominant (OMIM:610357); neuropathy, hereditary sensory and autonomic, type 2A (OMIM:201300); 1 more
- MSMO1: microcephaly-congenital cataract-psoriasiform dermatitis syndrome (OMIM:616834)
- IL7R: immunodeficiency 104 (OMIM:608971)
- CTNNBL1: immunodeficiency 99 with hypogammaglobulinemia and autoimmune cytopenias (OMIM:619846)
- PEX7: rhizomelic chondrodysplasia punctata type 1 (OMIM:215100); adult Refsum disease (OMIM:266500); peroxisome biogenesis disorder 9B (OMIM:614879)
- PNLDC1: spermatogenic failure 57 (OMIM:619528)
- GBA2: hereditary spastic paraplegia 46 (OMIM:614409)
- PRKCD: autoimmune lymphoproliferative syndrome, type III caused by mutation in PRKCD (OMIM:615559)
- IDUA: Hurler syndrome (OMIM:607014); Scheie syndrome (OMIM:607016); Hurler-Scheie syndrome (OMIM:607015)
- BCAT2: hypervalinemia and hyperleucine-isoleucinemia (OMIM:618850)
- HBB (hemoglobin subunit beta): sickle cell disease (OMIM:603903)
- MCIDAS: ciliary dyskinesia, primary, 42 (OMIM:618695)
- SLC25A20: carnitine-acylcarnitine translocase deficiency (OMIM:212138)
